# transferase complex

Organism: Xenopus tropicalis
Source: Gene Ontology annotations
Aspect: cellular component
Further genes annotated only to more specific terms: 609
Evidence codes: IEA electronic annotation

A protein complex capable of catalyzing the transfer of a group, e.g. a methyl group, glycosyl group, acyl group, phosphorus-containing, or other groups, from one compound (generally regarded as the donor) to another compound (generally regarded as the acceptor).

Genes annotated directly (1):
- pcgf2 (polycomb group ring finger 2): part of, IEA

Identifier: GO:1990234
Parent terms: is a catalytic complex
Child terms with annotated genes: ubiquitin ligase complex (210); EKC/KEOPS complex (5); glycosylphosphatidylinositol-N-acetylglucosaminyltransferase (GPI-GnT) complex (3); palmitoyltransferase complex (8); acetolactate synthase complex (1); CAAX-protein geranylgeranyltransferase complex (2); glycine cleavage complex (2); protein farnesyltransferase complex (2); Rab-protein geranylgeranyltransferase complex (3); oligosaccharyltransferase complex (10); ubiquitin conjugating enzyme complex (5); mannosyltransferase complex (4); polyprenyl diphosphate synthase complex (4); Atg12-Atg5-Atg16 complex (3); methyltransferase complex (54); fatty acid beta-oxidation multienzyme complex (2); GPI-anchor transamidase complex (5); oxoglutarate dehydrogenase complex (6); methionine adenosyltransferase complex (2); transferase complex, transferring phosphorus-containing groups (207); SUMO ligase complex (7); branched-chain alpha-ketoacid dehydrogenase complex (3); acetyltransferase complex (76); sulfurtransferase complex (5); GTPBP3-MTO1 complex (1)
